Organism: Caenorhabditis elegans
Source: Alliance of Genome Resources disease annotations
Evidence codes: IEA electronic annotation

Associated genes (1):
- cpt-2 (Calponin-homology (CH) domain-containing protein;Choline/carnitine acyltransferase domain-containing protein): implicated via orthology, IEA based on CPT2 (Hsa)

Disease: carnitine palmitoyltransferase II deficiency
A lipid metabolism disorder characterized by an enzymatic defect that prevents long-chain fatty acids from being transported into the mitochondria.
Identifier: DOID:0060235
Synonyms: carnitine palmitoyl transferase 2 deficiency; carnitine palmitoyltransferase 2 deficiency; carnitine palmitoyltransferase deficiency type 2; CPT2 deficiency; CPT-II; CPT II deficiency
Parent terms: is a lipid metabolism disorder
